Organism: Homo sapiens
Source: LncTarD

Positively regulated targets (2):
- MYC (MYC proto-oncogene, bHLH transcription factor): Pancreatic cancer, ceRNA(miR-494-3p), cell proliferation(+);epithelial to mesenchymal transition(+);tumor growth(+); Pancreatic cancer, cell proliferation(+);epithelial to mesenchymal transition(+);tumor growth(+); PMID 31562613
- KRAS (KRas proto-oncogene, GTPase): Pancreatic cancer, cell proliferation(+);epithelial to mesenchymal transition(+);tumor growth(+); PMID 31562613

Regulator (lncRNA or gene): NBDY (negative regulator of P-body association)
